# negative regulation of glial cell differentiation

Organism: Homo sapiens
Source: Harmonizome dataset GO Biological Process Annotations 2025
Set type: biological process
Association: gene-biological process associations from curated gene annotations
Measurement: association by literature curation

Any process that stops, prevents, or reduces the frequency, rate or extent of glia cell differentiation. (Gene Ontology, GO_0045686)

Genes (9):
- TMEM98 (transmembrane protein 98)
- DRD3 (dopamine receptor D3)
- NOG (noggin)
- DAAM2 (dishevelled associated activator of morphogenesis 2)
- NF1 (neurofibromin 1)
- LOC102724023 (glutamine amidotransferase class 1 domain containing 3B)
- HES5 (hes family bHLH transcription factor 5)
- NOTCH1 (notch receptor 1)
- TTF2 (transcription termination factor 2)

Link: http://amigo.geneontology.org/amigo/term/GO:0045686
